Organism: Homo sapiens
Source: Probes & Drugs

Targets (6):
- GABRA1 (gamma-aminobutyric acid type A receptor subunit alpha1): inverse agonist; biochemical pActivity 9.06
- GABRG2 (gamma-aminobutyric acid type A receptor subunit gamma2): cellular pActivity 9.21
- GABRA3 (gamma-aminobutyric acid type A receptor subunit alpha3): inverse agonist; biochemical pActivity 9.21
- GABRA2 (gamma-aminobutyric acid type A receptor subunit alpha2): inverse agonist; biochemical pActivity 9.24
- GABRA5 (gamma-aminobutyric acid type A receptor subunit alpha5): inverse agonist; biochemical pActivity 9.18
- GABRB3 (gamma-aminobutyric acid type A receptor subunit beta3): cellular pActivity 9.21

Compound: a5IA
